# PMC2984500__F2

Organism: Homo sapiens
Source: Harmonizome dataset PFOCR Pathway Figure Associations 2023
Set type: pathway

Selection of miRNA implicated in the TLR4 signalling pathway (Pathway Figure Optical Character Recognition, )

Genes (10):
- SOCS1 (suppressor of cytokine signaling 1)
- MAL (mal, T cell differentiation protein (MAL blood group))
- IRAK4 (interleukin 1 receptor associated kinase 4)
- TOM1 (target of myb1 membrane trafficking protein)
- MYD88 (MYD88 innate immune signal transduction adaptor)
- TRAF6 (TNF receptor associated factor 6)
- IRAK1 (interleukin 1 receptor associated kinase 1)
- TIRAP (TIR domain containing adaptor protein)
- TLR4 (toll like receptor 4)
- TOLLIP (toll interacting protein)

Study: PMC2984500
Link: https://pfocr.wikipathways.org/figures/PMC2984500__F2.html
